Gene list: BL3283 (C7orf27)
Species: Homo sapiens
Database: Harmonizome dataset NURSA Protein Complexes
Set type: protein complex
Association: protein-protein complex associations by identification of protein in complex recovered using IP-MS
Measurement: protein complex by immuno-precipitation followed by mass spectrometry

Genes (252):
ACTB, ACTC1, ACTL6A, ADAR, AHNAK, AKAP8, ALDH1L1, ANKRD28, ANLN, ANP32A, ANXA2, AP1M1, ARFGAP3, ARHGEF2, BLM, BRAT1, CCAR1, CCAR2, CCT2, CCT3, CCT4, CCT6A, CCT7, CCT8, CEP85L,
CHD4, CHD8, CHTF18, CKAP5, CLASP1, CLASP2, CLTC, CLTCL1, CNOT1, CPSF6, CSNK2A1, CSTF3, DCD, DDB1, DDX17, DDX39A, DDX3X, DDX3Y, DDX46, DDX5, DDX52, DHX15, DHX9, DLST, DNM2,
DSG1, DSP, DYNC1H1, DZIP1L, EEF1A1, EEF1A2, EEF1D, EIF2S1, EIF2S3, EIF4A1, EIF4A2, EIF4A3, EIF4G1, EIF5, ELAVL1, EMSY, ENO1, EP400, EPRS1, EXOSC10, FASN, FIP1L1, FNBP4, FOXC1, FUS,
G3BP1, GATAD2B, GCN1, GPI, GTF2H1, GTF2I, GTF3C1, GTF3C2, GTF3C5, GTSE1, H2AC8, H2BC10, HCFC1, HDAC1, HLTF, HNRNPA1, HNRNPA2B1, HNRNPA3, HNRNPD, HNRNPF, HNRNPH2, HNRNPK, HNRNPM, HNRNPU, HNRNPUL2,
HRNR, HSP90AA1, HSP90AB1, HSP90B1, HSPA1B, HSPA1L, HSPA5, HSPA6, HSPA8, HSPA9, HSPB1, HSPD1, HUWE1, ILF2, INTS10, IQGAP1, ISYNA1, KGD4, KHDRBS1, KIF23, KIF26A, KIFC1, KLF5, LARS1, LGALS7,
LMNA, MAD1L1, MAGED2, MAP1B, MARS1, MATR3, MDC1, MKI67, MRE11, MSANTD4, MSH2, MSH6, MTA2, NCAPD3, NCOR1, NFATC2IP, NOLC1, NONO, NPM1, NUCLEOLIN, NUMA1, NUP153, NUP160, OGDH, PARN,
PARP1, PBRM1, PCBP1, PCBP2, PDCD10, PDS5A, PFKP, PKM, PNO1, POLDIP3, POLR1A, PRDX2, PRKCSH, PRKDC, PRPF19, PRPF40A, PRPF8, PRR14, PSPC1, PUF60, PXDNL, RACGAP1, RAD50, RARS1, RAVER1,
RBBP4, RBBP5, RBM10, RBM23, RBM25, RBM39, RBM45, RFC1, RFC2, RFC3, RFC4, RFX5, RIF1, RPL11, RPL18, RPL8, RPLP0, RPLP1, RPRD2, RPS27A, RPS3, RUVBL1, RUVBL2, S100A9, SCAF4,
SCAF8, SEPTIN2, SET, SF3B1, SF3B3, SFPQ, SMARCA4, SMARCC2, SMC1A, SMC3, SNRNP200, SNRPD2, SP1, SPATA31H1, SUPT16H, SYMPK, SYNCRIP, TAF10, TAF15, TARDBP, TBL3, TCOF1, TKT, TLR4, TMPO,
TOP2A, TOP2B, TPR, TRIM28, TRIP13, TUBA1B, TUBA3E, TUBAL3, TUBB, TUBB4B, U2AF1, U2AF2, UBAP2L, USP39, USP7, VARS1, VIM, WAPL, WDR5, WIZ, XRCC5, XRCC6, YWHAE, YWHAG, ZFP62,
ZMYND8, ZNF148
